Organism: Mus musculus
Source: miEAA, GO Annotations indirect mature

microRNAs (40):
mmu-miR-15a-5p, mmu-miR-1943-5p, mmu-miR-384-3p, mmu-miR-1a-3p, mmu-miR-181a-5p, mmu-miR-10a-5p, mmu-miR-155-5p, mmu-miR-541-5p, mmu-miR-9-5p, mmu-miR-24-3p, mmu-miR-34b-5p, mmu-miR-181b-5p, mmu-miR-324-3p, mmu-let-7b-5p, mmu-miR-181d-5p, mmu-miR-466i-5p, mmu-miR-181c-5p, mmu-miR-30e-5p, mmu-miR-19b-3p, mmu-miR-140-5p, mmu-miR-22-3p, mmu-miR-882, mmu-miR-133a-3p, mmu-miR-185-5p, mmu-miR-149-5p,
mmu-miR-664-3p, mmu-miR-17-5p, mmu-miR-883b-5p, mmu-miR-466k, mmu-miR-29c-3p, mmu-miR-206-3p, mmu-miR-425-5p, mmu-miR-466l-5p, mmu-miR-301b-3p, mmu-miR-26a-5p, mmu-miR-223-3p, mmu-miR-3473a, mmu-miR-466d-5p, mmu-miR-29a-3p, mmu-miR-29b-3p

microRNA set: regulation of cardiac muscle contraction by calcium ion signaling (GO:0010882)
